Familial melanoma
Homo sapiens, Orphanet rare diseases and associated genes

Familial melanoma (FM) is a rare inherited form of melanoma characterized by development of histologically confirmed melanoma in two first degree relatives or more relatives in an affected family.

Identifier: ORPHA:618
Parent terms: is a Genetic skin tumor or hamartoma; is a Inherited cancer-predisposing syndrome; is a Rare skin tumor or hamartoma

Associated genes (11):
- MC1R (melanocortin 1 receptor): major susceptibility factor, PMID:24238329 PMID:24258989
- BAP1 (BRCA1 associated deubiquitinase 1): major susceptibility factor, PMID:25431349
- CDKN2A (cyclin dependent kinase inhibitor 2A): major susceptibility factor, PMID:19585149
- TERT (telomerase reverse transcriptase): major susceptibility factor, PMID:23348503
- CDK4 (cyclin dependent kinase 4): major susceptibility factor, PMID:19585149
- ACD (ACD shelterin complex subunit and telomerase recruitment factor): major susceptibility factor, PMID:25431349
- TERF2IP (TERF2 interacting protein): major susceptibility factor, PMID:25431349
- CDKN2B (cyclin dependent kinase inhibitor 2B): candidate gene tested, (not yet assessed)
- MITF (melanocyte inducing transcription factor): major susceptibility factor, PMID:25431349
- POT1 (protection of telomeres 1): major susceptibility factor, PMID:24686846 PMID:24686849
- MGMT (O-6-methylguanine-DNA methyltransferase): major susceptibility factor, PMID:24801985
